Transcription factor: ZNF550 (zinc finger protein 550)
Species: Homo sapiens
Database: ChEA3, GTEx co-expression library
Content: the 300 genes whose expression follows the factor's most closely across GTEx samples

Co-expressed genes (300):
ZNF284 ZNF256 ZNF234 ZNF224 TRPM7 ZNF12 MAP3K7 SART3 ZNF530 ZNF773 ZNF317 ZNF225 ZNF283 NPAT DDX55 PROX2 ZCCHC8 CEPT1 FNBP4 TAF1 TAS2R5 SIKE1 SMARCAD1 ZNF417 ZNF45
WDR36 ZNF543 AASDH RBAK SMG1 SKIC3 TRMT13 NOL8 ANKRD17 ZNF134 EXOSC2 PRP4K NACA ZNF292 NVL CTDSPL2 MED17 ZNF17 CCAR1 SNRNP48 RACK1 ZC3H11A RINT1 ATM ZNF776
FSAF1 ZNF548 NKAPP1 RPS15A PRPF39 SF3B3 EIF4B TAMM41 ZXDA RPAIN MCM3AP-AS1 ZNF383 ZNF253 LRIG2 WDR75 TIAL1 ERCC5 ZNF623 FAM133B ZNF850 GTF3C3 ZBTB25 RPS3A ZNF791 BCLAF1
ZC3HAV1L HNRNPD NOL11 ELK4 CNOT2 RPL23 FUBP1 ZBTB1 UHRF2 ELP2 NOP14 ZNF551 EEF1G ARID1B MED23 UBXN7 LSM8 TFAP4 USP48 NFX1 RPS2 ZNF180 EIF2B5 PDS5A RPL4
ZNF816 KTN1-AS1 ZNF26 ANAPC1 POM121 HAUS3 ZNF619 FAM156B RPS25 TGS1 RPL26 WDR89 NOM1 KRABD5 RPL30 DHX15 ALG10B USP45 PRPF38B LNPEP ZMYM6 ZNF845 RPL6 ZNF227 RPS13
RPL23A COX10-DT ZNF81 POGLUT1 XRN1 RPS23 RSL1D1 ZNF304 KRR1 TEX10 RPL12 RPLP0 ZNF718 ZNF84 MTX3 RBM26 SCAF11 TDG RPS3 TEFM COA1 RBMX MALT1 DDX39B NAA25
REV1 NOP58 NUP43 GNAQ CDC23 RFX7 RNMT ZNF749 ZSCAN22 ATAD2B ZNF430 CPSF6 PRRC2C RPL7 AIRIM EPG5 RPL11 SHPRH RPL36A ATAD5 RPS7 EIF3E NCOA3 NONO RPS18
ZNF567 MRE11 ITPK1 SCRG1 EIF2S3 ZNF274 EIF2A ZNF121 NAT10 G3BP1 U2SURP QSER1 CDK13 DDX46 ZNF14 PCF11 PRDM15 CST3 WDR33 PALB2 RPL8 NHLRC2 TAF4B RPL14 ZBTB33
FIGNL1 RPL29 OCLM ZNF419 NUP205 ZNF772 ZBTB24 RPL7A TCERG1 ZCCHC7 MTERF1 FBXO48 PAXIP1-AS2 BIRC6 ANKHD1 DRAM2 INO80D RPL19 BMS1 DDX31 PCID2 RPL27A NSUN2 ZNF77 ZNF202
EIF3L ZCCHC4 RPL27 ERCC6 ZNF841 OGT ANKRD49 RPL39 SNHG1 TRIT1 BAD ZNF146 ZNF549 MFN1 PHIP PCYT1B ZFYVE26 DCAF17 ZNF805 MDM4 PHF6 ZNF221 LINC00630 KLHL28 RPL17
DENND4A TAS2R20 TENT2 GCN1 ZNF286A DDA1 RAB31 SLC60A2 CHD9 THOC2 RPS4X ZIK1 ZNF616 SETD5 SMC5 NOC3L NIPBL TBCB ALG10 ZNF107 E2F5 ZNF354B RPL5 SINHCAF ZNF132
ZNF765 INTS2 RPL10A ZNF852 CASP8AP2 TRMT44 NUP160 ZNF347 ZBED4 PUS7L MED28 UTP15 GNL3 EED ABCB7 VPS36 PMS2P3 RPS24 RBM12B NUP153 ZNF416 RPS6 HARS2 ANKZF1 HABP4
